# Ips

Organism: Homo sapiens
Source: miEAA, Published cell specific mature

microRNAs (6):
hsa-miR-1915-5p, hsa-miR-3188, hsa-miR-3654, hsa-miR-4435, hsa-miR-653-5p, hsa-miR-7111-3p
